Organism: Canis lupus familiaris
Source: Gene Ontology annotations
Aspect: molecular function
Evidence codes: IEA electronic annotation

Genes annotated directly (1):
- DCPH1 (damage control phosphatase 1): enables, IEA

GO term: fructose-1-phosphatase activity
Catalysis of the reaction: beta-D-fructose 1-phosphate + H2O = D-fructose + phosphate.
Identifier: GO:0103026
Parent terms: is a phosphatase activity
